Transcription factor: ZNF721 (zinc finger protein 721)
Species: Homo sapiens
Database: ChEA3 tissue library, colon
Content: genes co-expressed with the factor in samples of this tissue

Co-expressed genes (300):
USP45, CCNH, CCDC18, AHI1, RBM15, CEP295, ANKRD26, ZNF407, PHIP, UCHL5, PAXBP1, RAPGEF6, ANKRD36C, CCDC66, WRN, SMG1P1, ATAD2B, ANKRD36, LRBA, GPATCH2, HELLS, TBCK, CENPC, TSGA10, SMG1P5,
MTHFD2L, RNF169, TMEM161B, CLHC1, ZNF292, GPATCH2L, BRIP1, ZNF451, ARAP2, ATAD5, POLQ, ALMS1, RP11-1264N5.1, SMG1P2, VPS13B, SMG1P3, VPS13A, RP11-1023L17.1, DNAH14, PTPN4, RTTN, PAPOLB, ATR, TAF2, TBC1D19,
RBM12B, BDP1, ANKRD36B, CWF19L2, TAS2R30, DST, ATRX, CEP192, CEP57L1, RIF1, USP34, ZNF782, ZNF644, TUT4, AC159540.14, MGA, TAS2R3, TRA2B, PCF11, AP004290.1, MRE11, NUFIP2, GUCY1B2, PIBF1, ERCC6L2,
TAS2R18P, CDKAL1, PRPF40A, VTI1A, ZNF484, ULK4, KRR1, DHX36, THUMPD2, AC069063.2, TTN, DHX15, ARID2, PKDREJ, ARHGAP12, TAS2R31, PRR4, FBXL4, EDRF1, RP11-497H16.5, CEP290, AC013410.1, OR51K1P, ACACA, TCERG1,
CFAP43, IL1RAPL1, OR51I1, PHF20L1, ZGRF1, TAS2R50, ZBTB20, OR51A10P, CPSF6, MEGF11, CYP19A1, OR52D1, EHBP1, ZBED6, RP11-161H23.10, HMGA2, BLID, MDN1, TRNT1, GPR22, OR51I2, HNRNPRP1, OR51Q1, MARK3P1, PHF3,
OR7A19P, OR13H1, TAS2R46, MTF2, FERRY3, OR4F3, SREK1, VWDE, RP11-320P11.1, AC003989.4, ZNF460, BRWD1, OR51B3P, OR51M1, OR51J1, SYCP2L, RP11-25J3.2, GTF2H2C, RPL17P17, OR13K1P, AC005477.1, CHD2, TVP23C, TRMT11, WDR33,
ZRANB3, GLIPR1L1, MKLN1, RPS6KC1, CPLANE1, HELZ, RCHY1, HELQ, OR51B6, MYSM1, KRT8P4, CHD1, ESCO1, RP11-93M12.1, AC009310.1, ABCC2, NUP58, OR51B2, C1GALT1P1, TUBB8P1, TACR3, SPICE1, BTF3L4P4, TAF4B, STXBP4,
RP11-343C2.10, G2E3, SLF1, SCAF8, ZNF586, EFCAB13, TATDN1P1, TTC21B, OR51B5, ZNF594, SLC4A7, FBXO38, HEATR1, RP11-673D15.8, ARHGAP11B, RP11-102M11.1, MTAP, GULP1, MPHOSPH9, B3GALNT2, SLF2, UGGT2, ZNF638, MRPS30, AC002075.3,
RPL7AP23, ZZZ3, KIF20B, MYO9A, CEP152, RP11-5N19.3, SCLT1, TAS2R20, SLC25A14P1, RP11-578F21.1, RP11-451F14.1, LCORL, BPTF, KCNMB2, ZNF248, AP4E1, RP11-18B3.2, NEK1, RPE65, FAT1, AC005042.2, RP11-767L7.1, AIMP1P2, POLHP1, RP11-384B12.3,
CCDC7, CCNT1, ERVFRD-3, SLX4IP, CLDN20, ZSCAN25, LARP1B, LRRC37A4P, SHPRH, ZNF852, ST7L, SRSF10, AC092881.1, ALG13, RPL23P4, OR2D3, ANKRD18A, RP11-33B1.1, ZNF805, ZNF101P2, TAS2R14, KNTC1, CNOT4, RP11-268G12.2, UBR5,
CSPP1, RLIG1, INVS, AC104389.31, RICTOR, MTR, RPSAP52, RP5-916O11.3, MTND4P32, ANKRD17, ZNF776, SMARCA5, SMG1P7, PMS2P3, AFG2A, AC012513.4, SMARCAD1, ZNF800, METTL15, RBM41, CTD-2566J3.2, UBE3D, TRIM33, RP11-144O23.8, ZBTB35,
TAS2R43, NBPF9, SENP6, ZNF518B, HSPD1P11, TDP1, TEC, KANSL1L, ZNF148, INTS2, FAM185A, BTAF1, WDR27, BAZ2B, BARD1, ABCA11P, NKTR, RP11-449H3.3, STAU2, GAPDHP55, RP11-433A19.2, RP11-420K10.1, RP11-424I3.1, CEP128, DDX3P3
